Disease: Unspecified visual loss
Species: Homo sapiens
Database: DisGeNET, all sources
UMLS: C3665346
Class: Sign or Symptom

Score 0.1 to 0.3 (112):
- ABCA4 (ATP binding cassette subfamily A member 4)
- MYO7A (myosin VIIA)
- MT-ND4 (mitochondrially encoded NADH dehydrogenase 4)
- MYOC (myocilin)
- MT-ND1 (mitochondrially encoded NADH dehydrogenase 1)
- NHS (NHS actin remodeling regulator)
- ATXN7 (ataxin 7)
- SOX2 (SRY-box transcription factor 2)
- USH2A (usherin)
- CLRN1 (clarin 1)
- VHL (von Hippel-Lindau tumor suppressor)
- USH1C (USH1 protein network component harmonin)
- NDUFB11 (NADH:ubiquinone oxidoreductase subunit B11)
- PCDH15 (protocadherin related 15)
- SRD5A3 (steroid 5 alpha-reductase 3)
- COL18A1 (collagen type XVIII alpha 1 chain)
- MFSD8 (major facilitator superfamily domain containing 8)
- ABCD1 (ATP binding cassette subfamily D member 1)
- ASPA (aspartoacylase)
- KIF1A (kinesin family member 1A)
- BTD (biotinidase)
- CA2 (carbonic anhydrase 2)
- CLCN7 (Cl-/H+ antiporter 7)
- COL2A1 (collagen type II alpha 1 chain)
- COL4A1 (collagen type IV alpha 1 chain)
- COL7A1 (collagen type VII alpha 1 chain)
- COX7B (cytochrome c oxidase subunit 7B)
- VCAN (versican)
- CTSD (cathepsin D)
- CYP1B1 (cytochrome P450 family 1 subfamily B member 1)
- TIMM8A (translocase of inner mitochondrial membrane 8A)
- FBN1 (fibrillin 1)
- FGFR2 (fibroblast growth factor receptor 2)
- FOXC1 (forkhead box C1)
- GATA2 (GATA binding protein 2)
- GNA11 (G protein subunit alpha 11)
- GNAQ (G protein subunit alpha q)
- HSD17B10 (hydroxysteroid 17-beta dehydrogenase 10)
- HADHA (hydroxyacyl-CoA dehydrogenase trifunctional multienzyme complex subunit alpha)
- HARS1 (histidyl-tRNA synthetase 1)
- HCCS (holocytochrome c synthase)
- HLA-A (major histocompatibility complex, class I, A)
- HSD17B4 (hydroxysteroid 17-beta dehydrogenase 4)
- KIF11 (kinesin family member 11)
- LMNB1 (lamin B1)
- LSS (lanosterol synthase)
- LTBP2 (latent transforming growth factor beta binding protein 2)
- MT-ATP6 (mitochondrially encoded ATP synthase 6)
- MT-CO3 (mitochondrially encoded cytochrome c oxidase III)
- MT-CYB (mitochondrially encoded cytochrome b)
- MT-ND2 (mitochondrially encoded NADH dehydrogenase 2)
- MT-ND4L (mitochondrially encoded NADH 4L dehydrogenase)
- MT-ND5 (mitochondrially encoded NADH dehydrogenase 5)
- MT-ND6 (mitochondrially encoded NADH dehydrogenase 6)
- MT-TS2 (mitochondrially encoded tRNA serine 2 (AGU/C))
- PAX6 (paired box 6)
- PCYT1A (phosphate cytidylyltransferase 1A, choline)
- PEX13 (peroxisomal biogenesis factor 13)
- POLA1 (DNA polymerase alpha 1, catalytic subunit)
- POLG (DNA polymerase gamma, catalytic subunit)
- PRPS1 (phosphoribosyl pyrophosphate synthetase 1)
- TAT (tyrosine aminotransferase)
- TCOF1 (treacle ribosome biogenesis factor 1)
- TEK (TEK receptor tyrosine kinase)
- VEGFA (vascular endothelial growth factor A)
- ALMS1 (ALMS1 centrosome and basal body associated protein)
- EPM2A (EPM2A glucan phosphatase, laforin)
- BAP1 (BRCA1 associated deubiquitinase 1)
- PLA2G6 (phospholipase A2 group VI)
- ST3GAL5 (ST3 beta-galactoside alpha-2,3-sialyltransferase 5)
- USP8 (ubiquitin specific peptidase 8)
- ZNHIT3 (zinc finger HIT-type containing 3)
- IFT140 (intraflagellar transport 140)
- KIAA0586 (KIAA0586)
- LAMC3 (laminin subunit gamma 3)
- TFG (trafficking from ER to golgi regulator)
- TUBB3 (tubulin beta 3 class III)
- CIB2 (calcium and integrin binding family member 2)
- SLC19A2 (solute carrier family 19 member 2)
- PRDM5 (PR/SET domain 5)
- ARSG (arylsulfatase G)
- SMCHD1 (structural maintenance of chromosomes flexible hinge domain containing 1)
- SF3B1 (splicing factor 3b subunit 1)
- WHRN (whirlin)
- PTPN22 (protein tyrosine phosphatase non-receptor type 22)
- COQ2 (coenzyme Q2, polyprenyltransferase)
- FLVCR1 (FLVCR choline and heme transporter 1)
- SOST (sclerostin)
- TRIM44 (TRIM family member 44)
- AHI1 (Abelson helper integration site 1)
- BCOR (BCL6 corepressor)
- MKS1 (MKS transition zone complex subunit 1)
- SPATA7 (spermatogenesis associated 7)
- INPP5E (inositol polyphosphate-5-phosphatase E)
- CYSLTR2 (cysteinyl leukotriene receptor 2)
- TBC1D24 (TBC1 domain family member 24)
- ELMO2 (engulfment and cell motility 2)
- CDH23 (cadherin related 23)
- NOD2 (nucleotide binding oligomerization domain containing 2)
- XYLT2 (xylosyltransferase 2)
- CSPP1 (centrosome and spindle pole associated protein 1)
- PDZD7 (PDZ domain containing 7)
- ADAMTS10 (ADAM metallopeptidase with thrombospondin type 1 motif 10)
- ADGRV1 (adhesion G protein-coupled receptor V1)
- CEP78 (centrosomal protein 78)
- ZNF469 (zinc finger protein 469)
- CEP41 (centrosomal protein 41)
- C1QTNF5 (C1q and TNF related 5)
- USH1G (USH1 protein network component sans)
- CEP120 (centrosomal protein 120)
- LCA5 (lebercilin LCA5)
- NHLRC1 (NHL repeat containing E3 ubiquitin protein ligase 1)

Score below 0.1, mostly text-mined (123):
RPE65, CLN3, OPA1, CEP290, AMD1, AMD1P2, MYP2, OAT, PLXNA2, RS1, TIMP3, CLN5, CRX, GUCY2D, IL6, INS, MOG, NDUFS4, HTRA1, RPE, SST, ELOVL4, AIPL1, SLC4A11, NLRP3,
ACR, AHR, ALDH1A1, ANXA1, APOE, AR, ARG2, CFB, MS4A1, CD40LG, CLU, CCR3, ATF6B, CSF2, ENO2, EPO, ERG, FCN2, GAD1, GCHFR, GFAP, CFH, HIF1A, IL12A, KLKB1,
LAMB2, LAMC2, MNAT1, MT-CO1, NUCLEOLIN, NOS1, SIX6, PGF, PMM2, PPP5C, PPT1, PRKCA, PRKCB, RAP1A, RBP3, RBP4, REN, RET, RHO, ROS1, RPGR, ATXN1, SOD2, STAT3, TAC1,
TCF21, TFPI, TGFBI, TULP1, TYR, USH1E, BEST1, WFS1, PROM1, CDK5R1, HSPB3, PLAA, ROCK2, IQCB1, ZEB2, NR2E3, MERTK, PPARGC1A, IMMT, ATF6, CRB1, TRS-AGA2-3, GCA, RABGEF1, TBK1,
TERF2IP, KRT20, CLN6, KIZ, SLC50A1, SUCNR1, DPYSL5, CORO7, ASRGL1, CDHR1, PRRT2, CDCA5, UCN3, NXNL1, LRRK2, DRAM2, HT, ARL13B, CRB2, ARMS2, MIR132, MIR145, UPK3B
